Organism: Gallus gallus
Source: Gene Ontology annotations
Aspect: molecular function
Evidence codes: IBA biological aspect of ancestor; IEA electronic annotation

Genes annotated directly (2):
- APMAP (adipocyte plasma membrane associated protein): enables, IBA; IEA
- PON1 (paraoxonase 1): enables, IEA; IBA

GO term: arylesterase activity
Catalysis of the reaction: a phenyl acetate + H2O = a phenol + acetate.
Identifier: GO:0004064
Parent terms: is a carboxylic ester hydrolase activity
